Organism: Caenorhabditis elegans
Source: Gene Ontology annotations
Aspect: biological process
Evidence codes: IBA biological aspect of ancestor; IEA electronic annotation

Genes annotated directly (4):
- tram-1 (Translocating chain-associated membrane protein): involved in, IBA
- asna-1 (ATPase asna-1): involved in, IEA
- K10B2.4 (Protein Asterix): involved in, IEA; IBA
- cee-1 (Get4 family protein): involved in, IEA; IBA

Further genes annotated to more specific terms (9):
ccdc-47, emc-1, emc-2, emc-3, emc-5, emc-6, F25H2.4, wrb-1, Y43F8C.7

GO term: protein insertion into ER membrane
The process that results in incorporation of a protein into an endoplasmic reticulum (ER) membrane. It depends on specific topogenic sequences of amino acids that ensure that a protein acquires the proper orientation during its insertion into the ER membrane.
Identifier: GO:0045048
Synonyms: integral ER membrane protein localization; integral ER membrane protein positioning; localization of protein in ER membrane; positioning of protein in ER membrane; protein insertion into endoplasmic reticulum membrane; protein-endoplasmic reticulum insertion
Parent terms: is a protein insertion into membrane; part of endoplasmic reticulum organization; part of protein localization to organelle
Child terms with annotated genes: protein insertion into ER membrane by stop-transfer membrane-anchor sequence (3); tail-anchored membrane protein insertion into ER membrane (9); multi-pass transmembrane protein insertion into ER membrane (1)
